Organism: Rattus norvegicus
Source: Gene Ontology annotations
Aspect: molecular function
Evidence codes: IEA electronic annotation

Genes annotated directly (2):
- Arg2 (arginase 2): enables, IEA
- Arg1 (arginase 1): enables, IEA

Further genes annotated to more specific terms (7):
Padi1, Padi3, Ddah1, Padi4, Allc, Padi2, Agmat

GO term: hydrolase activity, acting on carbon-nitrogen (but not peptide) bonds, in linear amidines
Catalysis of the hydrolysis of any non-peptide carbon-nitrogen bond in a linear amidine, a compound of the form R-C(=NH)-NH2.
Identifier: GO:0016813
Parent terms: is a hydrolase activity, acting on carbon-nitrogen (but not peptide) bonds
Child terms with annotated genes: allantoicase activity (1); arginase activity (3); protein-arginine deiminase activity (4); dimethylargininase activity (1); guanidinobutyrase activity (1); guanidinopropionase activity (1)
